microRNA set: potassium ion transport
Species: Mus musculus
Database: miEAA, miRPathDB GO Biological process mature

microRNAs (3):
- mmu-miR-33-5p
- mmu-miR-488-3p
- mmu-miR-669g
